Organism: Mus musculus
Source: Gene Ontology annotations
Aspect: molecular function
Evidence codes: IDA direct assay; IEA electronic annotation; ISO sequence orthology

Genes annotated directly (2):
- Ebp: enables, IDA PMID:8798407; IEA; ISO
- Ebpl (emopamil binding protein-like): enables, IEA

GO term: cholestenol delta-isomerase activity
Catalysis of the reaction: 5-alpha-cholest-7-en-3-beta-ol = 5-alpha-cholest-8-en-3-beta-ol.
Identifier: GO:0047750
Synonyms: cholestenol D-isomerase activity
Parent terms: is a intramolecular oxidoreductase activity, transposing C=C bonds
